# yolk larval melanophore stripe

Organism: Danio rerio
Source: Alliance of Genome Resources curated wild-type expression
Aspect: zebrafish anatomy

The larval melanophore stripe that forms a band over the ventral surface of the yolk sac.

Genes expressed here (1):
- lypc (ly6 domain containing, pigment cell): (Larval:Day 4, RNA in situ) PMID:26278158; (Larval:Protruding-mouth, RNA in situ) PMID:26278158

Identifier: ZFA:0005224
Parent terms: is a larval melanophore stripe
